# Ctps (CTP synthase)

Organism: Drosophila melanogaster
Source: GTRD 18.06
Method: at least one ChIP-seq meta-cluster of the factor in the promoter, -1000 to +100 bp from the transcription start site

Bound genes (66):
BCAS2, CG43850, eIF1, org-1, Hnf4, snoRNA:Or-CD11c, lncRNA:CR43126, ND-ASHI, Setd3, asRNA:CR46005, CG42815, ph-p, mRpL41, cpo, jp, dnc, Sptr, MICAL-like, MFS10, RpS27, lncRNA:CR44810, RpL4, scaRNA:MeU5-C46, Nepl19, fkh,
CG14100, RpS10b, Obp99b, Nepl20, pigs, Mad, asRNA:CR44512, FBgn0028336, rdgC, eIF2Bbeta, Ten-a, Nup37, lncRNA:CR31840, RpL28, CG7120, CG32767, CG2258, moody, CG16956, CG1142, Syx4, Sgt, snoRNA:Or-CD11b, CG5335, Sodh2,
Drip, amon, CG11267, CG4586, l(1)G0320, CG42784, Alg3, sp3, snoRNA:Or-CD11a, Hr51, CG8079, yps, Ugalt, RpS28b, FBgn0050456, Tob
